# carbohydrate transport (GO:0008643)

Organism: Saccharomyces cerevisiae
Source: YeastEnrichr library GO Biological Process 2018
Set type: genes annotated to a Gene Ontology biological process

Genes (11):
- FPS1 (Fps1p)
- GUP1 (O-acyltransferase)
- GUP2 (putative O-acyltransferase)
- HXT11 (hexose transporter HXT11)
- HXT13 (hexose transporter HXT13)
- HXT15 (hexose transporter HXT15)
- HXT16 (hexose transporter HXT16)
- HXT17 (hexose transporter HXT17)
- MPH2 (alpha-glucoside permease)
- MPH3 (alpha-glucoside permease)
- STL1 (glucose-inactivated glycerol proton symporter STL1)
